N-acetyllactosaminide alpha-2,3-sialyltransferase activity
Mus musculus, Gene Ontology annotations

Catalysis of the reaction: a beta-D-galactosyl-(1->4)-N-acetyl-beta-D-glucosaminyl derivative + CMP-N-acetyl-beta-neuraminate = an N-acetyl-alpha-neuraminyl-(2->3)-beta-D-galactosyl-(1->4)-N-acetyl-beta-D-glucosaminyl derivative + CMP + H+.

Identifier: GO:0008118
Synonyms: N-acetyllactosaminide alpha-2,3-sialyltransferase
Parent terms: is a sialyltransferase activity
Aspect: molecular function
Evidence codes: IEA electronic annotation; IMP mutant phenotype; ISO sequence orthology; ISS sequence or structural similarity

Genes annotated directly (3):
- St3gal3 (ST3 beta-galactoside alpha-2,3-sialyltransferase 3): enables, IEA
- St3gal6 (ST3 beta-galactoside alpha-2,3-sialyltransferase 6): enables, IEA; ISS; ISO
- St3gal4 (ST3 beta-galactoside alpha-2,3-sialyltransferase 4): enables, IMP PMID:12097641; IEA; ISS; ISO
